# REACTOME_ADAPTIVE_IMMUNE_SYSTEM

Organism: Homo sapiens
Source: MSigDB 2026.2.Hs, Reactome pathways

Adaptive Immune System

Members (1137):
KIF15, NELFCD, TNFSF13B, MCM3AP, PSMB1, CTR9, AKT1, KIR2DL3, TAF1L, TRIM11, DET1, BTN2A2, SMARCC2, FGA, H4C8, PIANP, CD81, TUBA1B, RNF213, TAF13, CHEK1, ITGAV, HLA-DQA1, LILRB1, RASGRP3,
BCAP31, KIR2DL2, BATF, PSMC4, CSNK2A2, MIB2, RELA, POLR2E, ERAP1, HLA-DOB, WAS, ITPR3, VCP, ASB12, EXOSC10, SOCS1, STX4, DYNC1H1, KIF2A, H2BC1, PIK3CB, LGMN, H2AC6, MSH2, HSPA5,
LRSAM1, CLEC2B, ANAPC4, HLA-DQB1, TREM2, EXOSC6, DERL2, ENAH, SMARCB1, ERLIN1, FBXL13, NFATC3, PJA2, PSME1, CDC23, KLRK1, TRAT1, AKT3, IGKV1-16, TLR1, ORAI1, KIR3DL2, TUSC3, EXO1, FBXO17,
NPEPPS, HLA-F, TCF3, PSMB6, ASB18, BTRC, ICAM4, CD207, ITGA4, CD3E, POLR2G, HLA-E, H4C4, CD40, H2BC11, H2AC19, UBE3B, S100A9, DPF3, TAF6, POLD3, UBE2H, HERC4, HERC3, ASB10,
LNPEP, PSMC3, PSMC2, H4C11, RILP, TAF10, SMARCA2, POLR2D, SS18, TAPBP, SMARCA4, PRKG1, PAK3, ICAM2, IGHV2-70, PMS2, KBTBD7, ZAP70, AHCYL1, COL3A1, NELFE, RASGRP2, RTF1, BTN1A1, ASB9,
CD3D, RNF217, BCL7B, MAD2L2, MRC2, STIM1, CLEC2D, H2AJ, ORAI2, CDC34, CYBA, FCGR1BP, OSCAR, E2F7, DAPP1, MYH9, TRIP12, PSMB5, ARID1B, PIK3CA, TRBV7-9, CUL3, SEC24B, BTN3A1, CBLL2,
NCR3LG1, MIR200C, MAP3K8, SOCS3, FGG, FBXO4, FOSB, FBXO31, TEAD2, FBXW4, ANAPC1, KLHL21, BTBD1, SPOP, CD1C, DNM2, FOS, NFKBIB, SEM1, RAP1A, KCTD6, FBXO15, IGHV3-53, UBA7, NFKB2,
POLR2H, UBE2S, CCND1, CALM1, TREML2, AGO1, PSMA5, TBP, GRAP2, SS18L1, HERC2, KLRG1, CTNNB1, FBXW5, CD300LG, UBE4A, SEC61A2, CD8B, H4C12, IGKV1D-33, UBE2G1, RBX1, VCAM1, H2AB1, RELB,
RNF25, RFC2, AREL1, PRKAA2, MLH1, H2BC8, IGHV4-39, TNRC6A, IGKV3-15, SFTPD, BTNL9, YWHAB, IGLC3, SLAMF6, ANAPC7, UBB, HERC1, LAIR1, MALT1, IGKV3-11, MADCAM1, UBE3C, PRKACB, TRAV29DV5, DAD1,
KLHL3, RPN2, IGLV1-51, NCF1, ANAPC2, TUBA1C, WWP1, TRIM32, TUBB8B, ASB16, UBE2F, HECTD2, H4C14, H3C14, JUN, TAF9, SEC24D, DYNC1LI2, IGKV2-30, MYD88, E2F5, PSMC5, HECW2, CD300A, ASB8,
HLA-DRB5, TRIM9, SMARCD2, PTPRJ, H3C8, CD160, FBXL4, HLA-B, RAP1GAP, ELOA, FBXL16, DTX3L, RFC5, RAC1, HLA-DRA, SUPT6H, IGHV3-33, RCHY1, SIGLEC5, KIF5A, TUBA8, FCGR2B, TAB2, CTSK, TUBAL3,
SEC61B, H2BC21, TCF7L2, HLA-DQA2, SIGLEC12, IGLV6-57, C3, PRKAG3, CXADR, KDM6A, CAPZA3, KLHL5, TRAF6, FBXL20, POLR2I, MIRLET7A1, MAGT1, PIK3CD, TUBA3E, IGHV1-69, THEM4, CR2, HECTD1, E2F8, PSMB4,
IGKV5-2, TRIM41, ASB14, IGHV3-7, ICAM3, KBTBD6, UBE2N, PSMA4, SEC61G, PAX5, MLST8, PPP3CA, TRIM50, JUND, NFATC2, CD1B, IGLV1-47, RPS27A, REV3L, TAF12, TNRC6B, KMT2D, ITGB7, ICOSLG, IGKV1-17,
PAF1, PDCD1LG2, KLC3, UBE2D4, UBR4, KLC1, ITGB2, H3C15, PPP2R5B, PRKAB2, NEDD4L, ZBTB16, AP2A1, RIPK2, PIK3R2, CR1, INPP5D, HLA-DMB, SIAH2, ELOB, SPSB2, B2M, UBE2A, DERL3, BTLA,
HIF1A, UBE2D2, CD74, UBE2L6, BLK, EXOSC1, EED, CDK4, ATR, FBXO2, UBE2J1, FBXO32, IGLC2, SMURF2, SH2D1A, PTEN, PIK3R3, H2BC7, SUPT16H, ASB5, SEC24C, EVL, IGHV3-23, STAT1, POLR2A,
ATG14, EXOSC9, UBOX5, UBE2E2, MTOR, KLRB1, ATF3, RAB7A, IGHV3-30, CDC73, WDR5, WSB1, TEAD3, CTSB, IGLV1-44, CD80, VAV1, UBR1, H2BC6, LILRB5, AICDA, CDC27, UBE2M, UBR2, VASP,
IGKV1-12, NCR2, TRIB3, IFITM1, MAF, ITPR2, LAG3, COL17A1, TAF3, PRR5, MYC, CAPZA1, PTPN6, TLR2, TCEA1, NEDD4, REV1, BTBD6, RPN1, CTSA, LEF1, NFKBIE, TLR4, UBA5, MIR200B,
SELL, RACGAP1, CD4, STAT3, ITPR1, KIF23, ULBP3, LTN1, RLIM, NCOA6, UBA3, CLTA, H2BC26, UBE2D1, UBE2B, TAF2, CBLB, ACTB, IRF1, ERLEC1, IGHV4-59, H2BC9, GSK3B, COLEC12, HLA-G,
MOV10, LILRA3, VHL, LILRA2, H4C2, UBA1, REL, NCF2, UBA52, ARID1A, PAK2, LILRA1, LILRB4, STT3B, SAR1B, BLMH, TIRAP, KLC4, ASB13, UBE2Z, CD96, BRD4, SEC22B, PSMB8, FBXL14,
ASB15, RBBP5, RFC3, ASB2, SLAMF7, LILRA5, PTPRC, AP1S3, PSMD3, TRIM69, COL2A1, H3C1, CD19, B3GNT3, H2AC4, UBE2R2, PDCD1, CDC20, SIPA1, ULBP1, LILRB3, PIK3R6, H3C10, IGKV1-33, AP1M2,
CD84, EXOSC3, EPAS1, SPTBN2, RNF220, TREML4, SIGLEC7, FCGR1A, RNF185, FBXL12, E2F2, IKBKG, MICA, HLA-C, UBE2C, KIR2DL1, PRKCB, UBE2O, CCNK, BTNL8, CD274, UBE2E1, CD226, SPSB4, CD86,
CALR, UNKL, CTSC, PPP2CA, ICOS, CD300E, PRKACA, XDH, BECN1, HLA-DPA1, NPDC1, UBAC1, SSRP1, FBXL5, RNF4, PLCG2, TAF8, H2BC12, CRTAM, SYK, YWHAG, PJA1, LY96, PRKAG1, H3C3,
PSMD11, FKBP1A, CTNNBL1, KLHL22, PAG1, TUBB2B, ANAPC13, HUWE1, DDOST, PSMB2, DCTN4, RFC4, DNM1, CHUK, OST4, TP53, BCL7A, BACH2, SEL1L, GTF2F2, HLA-DMA, CENPE, SUPT5H, TAF1, IGHV1-46,
PRKAA1, TRIM21, FBXW2, PSME2, KLRD1, PIK3C3, CD28, STAT6, KIF26A, ICAM5, RNF6, IGLV3-1, RAP1GAP2, PRKAB1, SEC13, IGKV1-5, IGHG4, TNRC6C, ZBTB17, KEAP1, UFL1, COL1A1, DNM3, FBXO30, H2BC14,
RNF182, AKT2, SH3KBP1, IGLV2-23, NELFA, ARIH2, IGLV2-11, TAF7L, BTN3A3, ASH2L, UBE3A, AGO2, KBTBD13, LCK, H3C2, CUL5, DYNC1I1, H2BC4, IGLV3-19, DIS3, H3-3A, SMURF1, IFI30, H4C16, ELOA2,
ELOC, PSMA2, FCGR3A, GTF2F1, TUBA4B, CD3G, SKIC8, CD33, KIF22, CDKN1A, H2AX, TREM1, ACTL6A, UBC, KIF3B, RNF114, RNF14, TUBB3, KIF3A, OSTC, FBXW9, SH2D1B, RNF126, CTSD, DCTN3,
IGHM, PSMB3, TUBB2A, VAMP3, PAK1, CD200, CD200R1, PPP2CB, H3C12, PRKAG2, SMARCE1, IGLV3-25, CD1A, STUB1, IRF4, TUBB8, IGHV3-13, KIF20A, PPP3CB, CD22, PVR, POLR2J, THOP1, KIR3DL1, SH3GL2,
H2BC5, PILRB, FBXO40, KIR2DL4, SIAH1, AGO4, TRAV19, UBE2V2, MRC1, IGHG1, RFC1, LEO1, FBXW8, H2BC17, HMGB1, CLEC4G, PSMD6, PIK3R1, LILRA4, LYN, BCL7C, ASB1, UBE2E3, COPS5, PLCG1,
KLRC1, POLR2K, SMARCC1, KIFAP3, FBXW12, FBXO21, CTSE, KIR2DS1, PRDM1, ITGB1, DCTN2, IGLV3-21, PRKCQ, LAIR2, PPP3R1, CTSF, PPP2R5C, MLLT1, NFE2L2, ITK, SEC31A, YWHAZ, H4C13, UBE2K, FBXO7,
TNFRSF14, HERC5, IL21, PSMD7, RBBP6, SUPT4H1, ADRM1, SPSB1, TLR6, FBXW7, PTPN22, SIGLEC11, ACTR1A, HLA-DQB2, AP2M1, RBBP7, HECTD3, IGKV1D-12, PSMA7, PIK3CG, MAP3K14, ASB3, UBE2L3, CTSL, CEBPA,
DPF2, POLR2B, AGO3, ARF1, SIGLEC10, CAPZA2, KLHL9, POLR2C, KLRF1, NCK1, FBXO11, NCR1, TUBA4A, TUBA1A, RAF1, TRIM4, HLA-DRB4, RNF41, PPP2R5A, RBCK1, LMO7, HLA-DPB1, H2BC12L, KRAS, H2BC15,
KLHL20, CARD11, CDC16, FBXL8, TEAD1, AP2S1, PILRA, IGKV4-1, CD1D, DCTN6, NRAS, IWS1, ANAPC10, KIF18A, ATG7, H2AC18, ZNRF1, TRBV12-3, NCR3, NEK2, TREML1, DCTN1, ITGB5, CD247, CDC26,
SRC, H3C13, POLR2F, NELFB, UBA6, RICTOR, FBXO10, CANX, PPL, TAF4B, KCTD7, CTSV, CD300LD, PIK3AP1, IGKV2D-28, UBE2V1, CD79B, AP2A2, TAF15, FBXL7, SIGLEC1, ASB6, HLA-DRB1, BCL6, CD40LG,
ANAPC11, TRIM63, ASB11, CCNT1, KLHL11, KIF2C, AP1B1, TUBB4B, BTK, CD14, LONRF1, SEC61A1, ZNRF2, ERAP2, ASB7, CYBB, NFKB1, TRAV8-4, FZR1, RNF5, H3-3B, S100A8, RNF138, RASGRP1, CD209,
TAF11, ITCH, LILRA6, IGHD, TAF5, KIF4B, LCP2, LILRB2, IGHV3-48, PIK3R4, TAF4, EAF1, BTN2A1, MIR34C, SKP2, UBE2G2, NFATC1, PDPK1, BTN3A2, CDC42, KLHL2, HCST, TCF7, KIF3C, TAP1,
PIK3R5, C1D, IGLV7-43, PSMB10, IRF8, CD300C, H2AC8, KLHL13, EXOSC4, CSNK2B, UBE2Q1, IL4, TUBA3C, H2BC13, RNF130, SIGLEC9, EXOSC8, POLH, LNX1, PRKACG, TUBB1, CSNK2A1, OSBPL1A, CD99, SEC24A,
IGHV4-34, TAP2, ELL, STT3A, LAT, CD300LF, PSMC6, H4C6, TRIM37, EAF2, FBXL3, FYN, FBXW11, POLI, MGRN1, YES1, DYNLL1, MIR34B, APEX2, H3C11, H3C7, AP2B1, UBE2W, FBXO41, CREBBP,
WWTR1, PDIA3, DZIP3, TUBB6, JAK1, CCNF, ANAPC5, TPP2, CTDP1, UNG, SKP1, CD36, IGHV3-11, FBXO44, AFF4, FBXO27, PTPN11, CSK, IGKV1D-39, RNF7, ASB4, PPP2R5D, IGLV1-40, AP1G1, TAF7,
TRIM71, MAP3K7, RNF34, RNF144B, MKRN1, PSMD2, KLHL25, CTSO, FBXO22, TUBA3D, TRPC1, UBE2D3, PSMB7, KIR2DS2, IKBKB, TEAD4, KLC2, MICB, KIF4A, H2AZ2, H4C5, IGKV2-28, NCF4, MYCN, DYNLL2,
IGKV3D-20, IGKV1-39, KIF5B, PPP2R1B, TRIM39, BTNL2, FBXO6, NECTIN2, ITGAL, RAP1B, NFKBIA, RAPGEF4, FBXL18, IGKV2D-30, PPP2R1A, IGKV1D-16, DCTN5, KLHL42, TAF9B, POLR2L, HACE1, EXOSC2, SUZ12, KLHL41, H2AC14,
DYNC1I2, EXOSC5, POLD2, HLA-DRB3, CLTC, FBXO9, CUL1, HOXC4, UBE2J2, HLA-A, CD79A, SMARCD1, YAP1, OS9, IGHV1-2, JAML, FBXL22, PSMA6, PSMD13, PPIA, COL1A2, H4C3, CD101, CCNT2, CTSH,
PCNA, H2AC7, MEF2B, SOS1, AP1S2, PPP2R5E, IGLV2-14, IGLV3-27, TRAF7, MEX3C, LRRC41, UBE3D, CAPZB, PRKN, KMT2C, HRAS, MAFK, H4C15, DERL1, EZH2, PSMA3, RAET1E, MLLT3, CTSS, GRB2,
GLMN, PAXIP1, H4C1, FGB, IGKV2D-40, IGKV3-20, MPHOSPH6, ASB17, PSMA1, H4C9, BLNK, PSMD1, H2BC10, H2BC3, PSMB9, DYNC1LI1, RNF111, ERLIN2, KIF11, DPY30, FBXW10, UBE2Q2, ICAM1, ACTR10, MYLIP,
CDH1, H3C6, CD8A, KIF2B, RNF19A, ACTR1B, SNAP23, BCL10, FBXL15, DPF1, SH3RF1, RNF19B, CDK9, EXOSC7, CUL2, LRR1, SMARCD3, GAN, DCAF1, AP1M1, RNF123, TCF7L1, PSMD12, IGLV2-8, VAMP8,
CTLA4, TYROBP, RAPGEF3, AP1S1, KBTBD8, CD34, SIGLEC8, UBE2U, CD300LB, TUBB4A, RBBP4, SIGLEC6, MSH6, SEC23A, CUL7, RNF115, MAPKAP1, TRIM36, MYB, TMEM258, PSMC1, IGHG2, KMT2A, PSMD8, H3C4,
TNFRSF13C, FYB1, PAGR1, FBXL19, PSMD14, S100A1, TRAIP, HERC6, EP300, IGHV2-5, H2AC20, HLA-DOA

Exact source: R-HSA-1280218
